Mismatch repair
Saccharomyces cerevisiae, YeastEnrichr library KEGG 2019

Set type: genes taking part in a curated pathway

Genes (20):
CDC9, RFC2, RFC1, RFA1, MSH3, RFC3, RFC4, MLH3, MLH1, SRS2, RFA2, PMS1, EXO1, MSH2, RFC5, MSH6, POL31, POL32, POL30, POL3
